interleukin-13 receptor binding
Macaca mulatta, Gene Ontology annotations

Binding to an interleukin-13 receptor.

Identifier: GO:0005144
Parent terms: is a cytokine receptor binding
Aspect: molecular function
Evidence codes: IBA biological aspect of ancestor

Genes annotated directly (1):
- IL13 (interleukin 13): enables, IBA
